Organism: Homo sapiens
Source: Harmonizome dataset GO Biological Process Annotations 2023
Set type: biological process
Association: gene-biological process associations from curated gene annotations
Measurement: association by literature curation

Genes (15):
CIB2, HSP90B1, P2RX3, P2RX4, P2RX7, P2RY1, P2RY11, P2RY12, P2RY2, P2RY4, PDXP, RYR3, SSH1, TAF1, TRPV1

Gene set: cellular response to ATP
Any process that results in a change in state or activity of a cell (in terms of movement, secretion, enzyme production, gene expression, etc.) as a result of an ATP (adenosine 5'-triphosphate) stimulus. (Gene Ontology, GO_0071318)
Link: http://amigo.geneontology.org/amigo/term/GO_0071318
